# epithelial cilium movement involved in extracellular fluid movement

Organism: Danio rerio
Source: Gene Ontology annotations
Aspect: biological process
Evidence codes: IBA biological aspect of ancestor; IEA electronic annotation; IMP mutant phenotype; ISS sequence or structural similarity

The directed, self-propelled movement of cilia of epithelial cells. Depending on the type of cell, there may be one or many cilia per cell. This movement is usually coordinated between many epithelial cells, and serves to move extracellular fluid.

Genes annotated directly (11):
- dnah9l (dynein, axonemal, heavy polypeptide 9 like): acts upstream of or within, IMP PMID:15790966
- ruvbl2 (RuvB-like AAA ATPase 2): acts upstream of or within, IMP PMID:23858445 | involved in, IEA
- dnaaf2 (dynein axonemal assembly factor 2): involved in, IBA
- ccdc57 (coiled-coil domain containing 57): acts upstream of or within, IMP PMID:36862758
- ift88 (intraflagellar transport 88 homolog): acts upstream of or within, IMP PMID:15790966
- dnaaf11 (dynein axonemal assembly factor 11): acts upstream of or within, IMP PMID:17576052; IMP PMID:23858445; ISS
- foxj1a (forkhead box J1a): acts upstream of or within, IMP PMID:20937855
- arhgef11 (Rho guanine nucleotide exchange factor 11): acts upstream of or within, IMP PMID:17267448
- ccdc40 (coiled-coil domain 40 molecular ruler complex subunit): acts upstream of or within, IMP PMID:17576052
- ruvbl1 (RuvB-like AAA ATPase 1): acts upstream of or within, IMP PMID:29113992 | involved in, IEA
- ift57 (intraflagellar transport 57 homolog (Chlamydomonas)): acts upstream of or within, IMP PMID:15790966

Further genes annotated to more specific terms (20):
ccdc39 cep131 cep70 cfap298 cfap53 dnah6 dnah9 drc4 gle1 ift54 ippk lrrc23 mcamb myo1d odad3 ofd1 poc1b rfx3 rpgrb tmem218

Identifier: GO:0003351
Parent terms: is a cilium movement; is a extracellular transport; is a microtubule-based transport
Child terms with annotated genes: cilium movement involved in otolith formation (2); epithelial cilium movement involved in determination of left/right asymmetry (16); cerebrospinal fluid circulation (8)
